microRNA set: SLC28A2
Species: Homo sapiens
Database: miEAA, NPInter mature

microRNAs (15):
- hsa-miR-93-3p
- hsa-miR-106b-3p
- hsa-miR-1208
- hsa-miR-4313
- hsa-miR-106a-3p
- hsa-miR-519d-3p
- hsa-miR-1287-5p
- hsa-miR-20a-3p
- hsa-miR-378a-3p
- hsa-miR-526b-3p
- hsa-miR-20b-3p
- hsa-miR-452-3p
- hsa-miR-17-3p
- hsa-miR-186-3p
- hsa-miR-4252
